# Fungal Keratitis

Organism: Homo sapiens
Source: Harmonizome dataset DisGeNET Gene-Disease Associations
Set type: disease
Association: gene-disease associations curated from genetic association studies
Measurement: genetic association by data aggregation from genome-wide association and other genetic association studies

Genes (21):
- HEYL (hes related family bHLH transcription factor with YRPW motif like)
- TLR2 (toll like receptor 2)
- CLEC4E (C-type lectin domain family 4 member E)
- IFNG (interferon gamma)
- MAPK14 (mitogen-activated protein kinase 14)
- MAPK1 (mitogen-activated protein kinase 1)
- CCL2 (C-C motif chemokine ligand 2)
- ICAM1 (intercellular adhesion molecule 1)
- TLR4 (toll like receptor 4)
- CD209 (CD209 molecule)
- AHSA1 (activator of HSP90 ATPase activity 1)
- OR2AG1 (olfactory receptor family 2 subfamily AG member 1)
- CRK (CRK proto-oncogene, adaptor protein)
- GRAP2 (GRB2 related adaptor protein 2)
- ISG15 (ISG15 ubiquitin like modifier)
- RNF19A (ring finger protein 19A, RBR E3 ubiquitin protein ligase)
- POLDIP2 (DNA polymerase delta interacting protein 2)
- AIMP2 (aminoacyl tRNA synthetase complex interacting multifunctional protein 2)
- TGFB1 (transforming growth factor beta 1)
- MMP9 (matrix metallopeptidase 9)
- CLEC7A (C-type lectin domain containing 7A)

Link: https://www.disgenet.org/browser/0/1/0/C1262117
